hindbrain (part 2 of 2)
Danio rerio, ZFIN single-gene phenotypes, by affected structure or process

The most posterior of the three principal regions of the brain. In mammals and birds the hindbrain is divided into a rostral metencephalon and a caudal myelencephalon. In zebrafish, with the exception of the cerebellum, the ventral remainder of the metencephalon can be separated only arbitrarily from the more caudal myelencephalic portion of the medulla oblongata and thus these are not distinguished here. From Neuroanatomy of the Zebrafish Brain.

Identifier: ZFA:0000029
Synonyms: rhombencephalon
Parent terms: is a anatomical entity; is a multi-tissue structure; part of brain
Child terms with annotated genes: cerebellum (156); fourth ventricle (179); medulla oblongata (123); rhombomere (108); floor plate rhombomere region (2); rhombic lip (3); hindbrain nucleus (70); hindbrain commissure (18); hindbrain interneuron (12)
Aspect: zebrafish anatomy

Genes whose perturbation gives this phenotype, continued:
- surf6: (quality) surf6<hi1769Tg> ZDB-PUB-060503-2
- ebna1bp2: (quality) ebna1bp2<hi3625aTg> ZDB-PUB-060503-2
- mpc1: (increased size) TU + MO1-mpc1 ZDB-PUB-170412-6
- unm_tl43f: (degenerate) unm_tl43f<tl43f/tl43f> ZDB-PUB-970210-19
- faa: (undulate) faa<m83/m83> (AB) ZDB-PUB-970210-18; (quality) faa<m249> (AB) ZDB-PUB-060503-2; (undulate) faa<m249/m249> (AB) ZDB-PUB-970210-18; 1 more
- ift88: (has fewer parts of type branchiomotor neuron) ift88<tz288/tz288> ZDB-PUB-130905-5
- ndufb7: (neuron decreased volume) rw0130aTg + MO1-ndufb7 ZDB-PUB-250303-21
- dlg4b: (central artery spatial pattern) s843Tg/s843Tg + CRISPR1-dlg4b ZDB-PUB-220602-17
- ppp1cab: (distended) WT + MO1-ppp1cab + MO2-ppp1cab ZDB-PUB-090429-4
- linc.phox2bb: (anterior region absent) linc.phox2bb<a177/a177> (AB/TL) ZDB-PUB-190109-13
- gon4lb: (apoptotic process increased occurrence) gon4lb<tu24/tu24> ZDB-PUB-100105-1
- gnl2: (physical object quality) gnl2<bw41c/bw41c> ZDB-PUB-110524-17
- gak (cyclin G associated kinase): (increased size) WT + MO1-gak ZDB-PUB-100126-1
- nr2f1b: (apoptotic process increased frequency) nr2f1b<sud22/sud22> ZDB-PUB-240124-11
- npc2.1: (decreased size) npc2.1<y536/y536> (EKW) ZDB-PUB-210317-6; (microglial cell spatial pattern) i149Tg/i149Tg; i186Tg/i186Tg + CRISPR1-npc2.1 + CRISPR2-npc2.1 ZDB-PUB-241006-5; (degeneration) npc2.1<waw302/waw302> (TL) ZDB-PUB-210515-9; 1 more
- vangl2: (motor neuron migration process quality) vangl2<tc240/tc240>; ch100Tg ZDB-PUB-130905-5; (motor neuron migration process quality) vangl2<tc240/tc240>; nksagff187aGt; nkuasgfp1aTg; rw0Tg ZDB-PUB-130905-5; (ependymal cell lacks parts or has fewer parts of type ependymal cell motile cilium) vangl2<hsc170Tg/hsc170Tg>; hsc105bTg/+; hsc185Tg/+ (TU) ZDB-PUB-220925-2; 1 more
- mpc2b: (increased size) TU + MO1-mpc2b ZDB-PUB-170412-6
- doc2a: (increased width) doc2a<wi721/wi721> ZDB-PUB-170922-5
- toe1: (neuron decreased amount) AB/TU + MO1-toe1 ZDB-PUB-170117-3; (morphology) AB/TU + MO2-toe1 ZDB-PUB-170117-3; (neuron decreased amount) AB/TU + MO2-toe1 ZDB-PUB-170117-3; 2 more
- olig2: (glioblast (sensu Vertebrata) decreased amount) vu12Tg + MO4-olig2 ZDB-PUB-090302-28
- kmt2d: (decreased size) AB/TL + MO2-kmt2d + MO3-kmt2d ZDB-PUB-150515-6
- rnf2: (decreased distribution) rnf2<ihb806/ihb806> (AB) ZDB-PUB-220921-1
- gsx2 (GS homeobox 2): (posterior side has fewer parts of type neuron) gsx2<nub32/nub32>; nkmnGFF7Tg; nkuasgfp1aTg ZDB-PUB-201002-54
- map1b: (disorganized) AB + MO2-map1b ZDB-PUB-160120-3; (disorganized) AB + MO1-map1b ZDB-PUB-160120-3
- pou5f3: (quality) pou5f3<m793/m793> (AB) ZDB-PUB-060503-2; (quality) pou5f3<hi349Tg> ZDB-PUB-060503-2; (morphology) pou5f3<m216/m216> (AB) ZDB-PUB-970210-14; 6 more
- lrrk2: (increased amount) AB + MO3-lrrk2 ZDB-PUB-160608-2; (cell death increased frequency) lrrk2<tud113/tud113> ZDB-PUB-210914-13; (myelin sheath disorganized) lrrk2<tud113/tud113> ZDB-PUB-210914-13
- spm: (quality) spm<m333> (AB) ZDB-PUB-060503-2
- u2af1: (quality) u2af1<hi2505aTg> ZDB-PUB-060503-2; (quality) u2af1<hi199Tg> ZDB-PUB-060503-2
- dre-mir-107: (neurogenesis increased occurrence) dre-mir-107<ya301/ya301> ZDB-PUB-150211-24; (neurogenesis increased occurrence) WT + MO1-dre-mir-107 ZDB-PUB-150211-24
- tlcd3ba (TLC domain containing 3Ba): (increased width) tlcd3ba<wi720/wi720> ZDB-PUB-170922-5; (axon decreased length) WT + MO1-tlcd3ba ZDB-PUB-120510-20; (axon disorganized) WT + MO1-tlcd3ba ZDB-PUB-120510-20
- sbd: (morphology) sbd<tm337c/tm337c> ZDB-PUB-970210-17; (quality) sbd<tm337c/tm337c> ZDB-PUB-060503-2
- syn3: (decreased amount) AB + MO1-syn3 ZDB-PUB-221212-1; (dopaminergic neuron decreased amount) AB + MO1-syn3 ZDB-PUB-221212-1
- sulf1: (edematous) s844Tg; sd2Tg + MO3-sulf1 ZDB-PUB-130904-17; (morphology) s844Tg; sd2Tg + MO3-sulf1 ZDB-PUB-130904-17
- znf644a: (neuron spatial pattern) AB + MO1-znf644a ZDB-PUB-160823-4; (neuron mislocalised) AB + MO1-znf644a ZDB-PUB-160823-4
- fgf8a: (apoptotic) fgf8a<ti282a/ti282a> ZDB-PUB-081031-1; (decreased amount) AB + MO1-fgf8a ZDB-PUB-170512-2; (blood vessel absent) fgf8a<ti282a/ti282a> ZDB-PUB-000104-3
- cdx4 (caudal type homeobox 4): (posterior region spatial pattern) cdx4<hi2188aTg/hi2188aTg> ZDB-PUB-150904-2; (increased length) WT + MO1-cdx4 ZDB-PUB-070523-17; (posterior region increased distribution) cdx4<hi2188aTg/hi2188aTg> ZDB-PUB-150904-2
- st3gal5: (cell death increased occurrence) WT + MO1-st3gal5 ZDB-PUB-130919-3
- dmrt3a: (absent) dmrt3a<uu232/uu232> (AB) ZDB-PUB-200503-3
- ptprt: (edematous) f1Tg + MO2-ptprt ZDB-PUB-221228-3
- ep300a: (decreased amount) TU + MO4-ep300a ZDB-PUB-180208-2
- win: (morphology) win<tk254a/tk254a> ZDB-PUB-970210-17; (quality) win<tk254a/tk254a> ZDB-PUB-060503-2
- dicer1 (dicer 1, ribonuclease III): (neurogenesis increased occurrence) WT + MO4-dicer1 + MO5-dicer1 ZDB-PUB-150211-24
- ctnna1: (neural keel formation process quality) ctnna1<ct3aGt> ZDB-PUB-140321-15
- rps4x: (opaque) AB + MO1-rps4x ZDB-PUB-061229-22; (undulate) AB + MO1-rps4x ZDB-PUB-061229-22
- cln3: (size) TL + MO1-cln3 ZDB-PUB-160622-4
- apex1: (absent) WT + MO4-apex1 ZDB-PUB-190427-6
- agrn (agrin): (neuron decreased amount) knu3Tg + MO2-agrn ZDB-PUB-061205-2; (decreased amount) AB + MO2-agrn ZDB-PUB-170512-2
- lama1: (quality) lama1<tf235/tf235> ZDB-PUB-060503-2; (morphology) lama1<tr203/tr203> ZDB-PUB-970210-13; (quality) lama1<tp82/tp82> ZDB-PUB-060503-2; 39 more
- ptk7a: (ependymal cell has fewer parts of type ependymal cell motile cilium) ptk7a<hsc9/hsc9> ZDB-PUB-160611-5
- ogt.1: (decreased size) WT + MO1-ogt.1 ZDB-PUB-090424-24
- agbl2: (granular) WT + MO2-agbl2 + MO4-tp53 ZDB-PUB-190323-4; (opaque) WT + MO2-agbl2 + MO4-tp53 ZDB-PUB-190323-4; (opaque) WT + MO1-agbl2 ZDB-PUB-190323-4; 3 more
- mur: (degenerate) mur<th257/th257> ZDB-PUB-970210-19; (apoptotic) mur<th257/th257> ZDB-PUB-970210-19
- dhcr7: (cholesterol decreased amount) AB/TL + MO1-dhcr7 ZDB-PUB-201021-15
- ndrg4 (NDRG family member 4): (edematous) WT + MO2-ndrg4 ZDB-PUB-080415-16
- pla2g6: (increased amount) TL + MO1-pla2g6 + MO4-tp53 ZDB-PUB-180119-5; (has fewer parts of type cranial motor neuron) vu12Tg + MO1-pla2g6 + MO4-tp53 ZDB-PUB-180119-5; (has fewer parts of type dopaminergic neuron) TL + MO1-pla2g6 + MO4-tp53 ZDB-PUB-180119-5
- katnb1 (katanin regulatory subunit B1): (ependymal cell has fewer parts of type ependymal cell motile cilium) katnb1<mh102/mh102> ZDB-PUB-220920-11
- rpl35 (ribosomal protein L35): (quality) rpl35<hi258Tg> ZDB-PUB-060503-2; (undulate) AB + MO1-rpl35 ZDB-PUB-061229-22
- aoi: (dorsal region apoptotic) aoi<tr222d/tr222d> ZDB-PUB-970210-19
- pank2: (decreased distribution) AB + MO1-pank2 ZDB-PUB-151019-5; (spatial pattern) AB + MO1-pank2 ZDB-PUB-151019-5; (decreased size) AB + MO1-pank2 ZDB-PUB-151019-5
- polr1f: (radial glial cell morphology) polr1f<hi2573aTg> (AB/TU) ZDB-PUB-100910-14; (radial glial cell mislocalised) polr1f<hi2573aTg> (AB/TU) ZDB-PUB-100910-14; (axon morphology) polr1f<hi2573aTg> (AB/TU) ZDB-PUB-100910-14
- chd7: (cranial neural crest cell mislocalised) chd7<ck004a/ck004a> ZDB-PUB-190830-17; (cranial neural crest cell distributed) chd7<ck004a/ck004a> ZDB-PUB-190830-17; (migratory neural crest cell mislocalised) chd7<ck004a/ck004a> ZDB-PUB-190830-17
- cyba: (neutrophil increased amount) cyba<sa11798/sa11798> ZDB-PUB-191115-1
- med23: (increased amount) cf2Tg + MO1-med23 ZDB-PUB-150108-7; (increased amount) cf2Tg + MO2-med23 ZDB-PUB-150108-7
- fgfr1a: (apoptotic process increased process quality) AB + MO1-fgfr1a ZDB-PUB-210616-37
- sema3e (sema domain, immunoglobulin domain (Ig), short basic domain, secreted, (semaphorin) 3E): (migratory neural crest cell mislocalised) WT + MO3-sema3e ZDB-PUB-190830-17; (cranial neural crest cell mislocalised) rw0Tg + MO3-sema3e ZDB-PUB-190830-17; (cranial neural crest cell distributed) rw0Tg + MO3-sema3e ZDB-PUB-190830-17; 1 more
- ryk: (rhombomere condensed) WT + MO1-ryk ZDB-PUB-100730-13
- ncor1 (nuclear receptor corepressor 1): (decreased length) WT + MO1-ncor1 ZDB-PUB-090914-38; (decreased length) WT + MO2-ncor1 ZDB-PUB-090914-38
- dhd: (undulate) dhd<m175/m175> (AB) ZDB-PUB-970210-18; (quality) dhd<m175> (AB) ZDB-PUB-060503-2
- lratb.1: (malformed) AB/TL + MO1-lratb.1 ZDB-PUB-061116-13
- rps18: (quality) rps18<hi1026Tg> ZDB-PUB-060503-2
- egr2b: (deformed) egr2b<fh227/fh227> (AB) ZDB-PUB-130118-4
- cnbpa: (malformed) WT + MO2-cnbpa ZDB-PUB-111027-14; (malformed) WT + MO1-cnbpa ZDB-PUB-070513-1
- irx1a: (serotonergic neuron decreased amount) WT + MO2-irx1a + MO3-irx1a ZDB-PUB-070813-18; (antero-ventral region apoptotic) WT + MO2-irx1a + MO3-irx1a ZDB-PUB-070813-18
- tmem67: (hydrocephalic) AB + MO1-tmem67 ZDB-PUB-170902-2; (hydrocephalic) AB + MO4-tmem67 ZDB-PUB-170902-2
- let: (quality) let<m639> (AB) ZDB-PUB-060503-2
- end: (quality) end<m591> (AB) ZDB-PUB-060503-2
- slc18a2: (decreased distribution) slc18a2<zf3752/zf3752> ZDB-PUB-210818-11
- slc2a2: (disorganized) AB/TL + MO1-slc2a2 ZDB-PUB-141009-5; (morphology) AB/TL + MO1-slc2a2 ZDB-PUB-141009-5; (morphology) AB/TL + MO3-slc2a2 ZDB-PUB-141009-5; 1 more
- unm_m513: (quality) unm_m513<m513> (AB) ZDB-PUB-060503-2
- tbx20: (decreased amount) tbx20<la1110/la1110> ZDB-PUB-161215-24
- rasa1b: (cell death increased process quality) y1Tg + MO1-rasa1b ZDB-PUB-140520-6
- arl6ip1: (morphology) AB + MO2-arl6ip1 ZDB-PUB-090105-14; (morphology) AB + MO1-arl6ip1 ZDB-PUB-090105-14
- polr1a (RNA polymerase I subunit A): (hydrocephalic) polr1a<sa1376/+>; polr1a<sa2745/+> (TL) ZDB-PUB-130425-7; (hydrocephalic) polr1a<sa1376/sa1376> (TL) ZDB-PUB-120207-1; (hydrocephalic) polr1a<sa2745/sa2745> (TL) ZDB-PUB-130425-7; 1 more
- col4a6: (dorsal region decreased amount) col4a6<rk18/rk18> ZDB-PUB-151010-2; (basement membrane spatial pattern) col4a6<rk18/rk18>; s318tTg ZDB-PUB-151010-2; (basement membrane organization decreased process quality) col4a6<rk18/rk18> ZDB-PUB-151010-2; 8 more
- ankk1: (absent) ankk1<qm3/qm3> (TU) ZDB-PUB-220226-24
- cacng2a (calcium voltage-gated channel auxiliary subunit gamma 2a): (decreased amount) AB + MO1-cacng2a ZDB-PUB-150717-9; (AMPA glutamate receptor clustering decreased occurrence) AB + MO1-cacng2a ZDB-PUB-150717-9
- rpl5a: (morphology) AB + MO1-rpl5a ZDB-PUB-061229-22
- gad1b: (morphology) WIK + MO1-gad1b ZDB-PUB-180913-8; (morphology) WIK + MO2-gad1b ZDB-PUB-180913-8
- hmx1: (increased amount) hmx1<iro2/iro2> ZDB-PUB-220413-4
- kdm6al: (decreased size) AB/TL + MO2-kdm6al + MO3-kdm6al ZDB-PUB-150515-6
- acvr2ba: (apoptotic) WT + MO1-acvr2ba ZDB-PUB-050701-3
- arhgap18: (edematous) y1Tg + MO2-arhgap18 ZDB-PUB-141127-3; (edematous) y1Tg + MO1-arhgap18 ZDB-PUB-141127-3
- shoc2: (increased size) WT + MO1-shoc2 ZDB-PUB-181018-7
- unm_m514: (quality) unm_m514<m514> (AB) ZDB-PUB-060503-2
- unm_m569: (quality) unm_m569<m569> (AB) ZDB-PUB-060503-2
- tcf7l1b: (constricted) AB + MO1-tcf7l1b ZDB-PUB-040916-2; (morphology) AB + MO1-tcf7l1b ZDB-PUB-040916-2; (decreased width) WT + MO1-tcf7l1b ZDB-PUB-050125-4
- apoeb (apolipoprotein Eb): (hemorrhagic) apoeb<sih4/sih4>; y1Tg ZDB-PUB-221029-9
- rnf152 (ring finger protein 152): (decreased amount) WT + MO1-rnf152 ZDB-PUB-171226-2
- hspa8: (decreased size) WT + MO1-hspa8 ZDB-PUB-070614-15; (quality) hspa8<hi138Tg> ZDB-PUB-060503-2
- cyfip2: (absent) cyfip2<p400/p400> ZDB-PUB-180419-7
- vps11: (oligodendrocyte decreased distribution) vps11<wsu1/wsu1> (AB) ZDB-PUB-160428-3; (apoptotic) vps11<wsu1/wsu1> (AB) ZDB-PUB-160428-3
- tun: (quality) tun<m357> (AB) ZDB-PUB-060503-2
- thsd7aa: (spatial pattern) AB + MO1-thsd7aa ZDB-PUB-160804-9
- atp5po: (quality) atp5po<hi3619Tg> ZDB-PUB-060503-2
- znf143a: (increased size) AB/TL + CRISPR1-znf143a + CRISPR2-znf143a + CRISPR3-znf143a ZDB-PUB-200124-1; (malformed) AB/TL + CRISPR1-znf143a + CRISPR2-znf143a + CRISPR3-znf143a ZDB-PUB-200124-1
- gria2a: (apoptotic process increased process quality) WT + MO1-gria2a ZDB-PUB-140514-8
- lifrb: (hydrocephalic) AB + MO1-lifrb ZDB-PUB-080218-9; (axon decreased amount) AB + MO1-lifrb ZDB-PUB-080218-9
- cdh2: (radial glial cell mislocalised) cdh2<hi3644Tg> (AB/TU) ZDB-PUB-100910-14; (cell aggregated) cdh2<tc248c/tc248c> ZDB-PUB-970210-17; (radial glial cell morphology) cdh2<hi3644Tg> (AB/TU) ZDB-PUB-100910-14; 26 more
- snap25a: (increased amount) snap25a<sbu82/+> ZDB-PUB-160909-3; (increased distribution) snap25a<sbu82/+> ZDB-PUB-160909-3; (mislocalised) snap25a<sbu82/+> ZDB-PUB-160909-3; 3 more
- plod3: (morphology) plod3<tz290/tz290> ZDB-PUB-970210-34; (edematous) plod3<vu222/vu222> ZDB-PUB-191102-11; (quality) plod3<ts286/ts286> ZDB-PUB-060503-2; 4 more
- vegfba: (vasculature development disrupted) y1Tg + MO1-vegfba ZDB-PUB-151021-9
- cdh11: (morphology) WT + MO2-cdh11 ZDB-PUB-090716-3; (cell cellular adhesivity hindbrain cell) WT + MO2-cdh11 ZDB-PUB-090716-3
- uxt: (atrophied) AB + MO2-uxt ZDB-PUB-150127-13
- npc1: (axon structure) npc1<hg37/hg37> ZDB-PUB-180824-1; (microglial cell spatial pattern) i149Tg/i149Tg; i186Tg/i186Tg + CRISPR6-npc1 + CRISPR7-npc1 + CRISPR8-npc1 ZDB-PUB-241006-5; (decreased size) npc1<hg37/hg37> (EKW) ZDB-PUB-210317-6; 2 more
- qdprb.1: (morphology) AB + MO1-qdprb.1 ZDB-PUB-190418-19; (morphology) AB + MO2-qdprb.1 ZDB-PUB-190418-19; (morphology) AB + MO1-qdprb.1 + MO4-tp53 ZDB-PUB-190418-19; 1 more
- unm_ty77z: (morphology) unm_ty77z<ty77z/ty77z> ZDB-PUB-970210-36
- oprm1: (anterior-most region apoptotic) WT + MO1-oprm1 ZDB-PUB-130201-17
- znf644b: (neuron spatial pattern) AB + MO1-znf644b ZDB-PUB-160823-4; (neuron mislocalised) AB + MO1-znf644b ZDB-PUB-160823-4
- psen2: (hydrocephalic) WT + MO2-psen2 ZDB-PUB-090706-9
- hes1: (cell proliferation in hindbrain ventricular zone increased occurrence) WT + MO2-her6 ZDB-PUB-120522-10
- ap1m3: (morphology) AB + MO1-ap1m3 ZDB-PUB-131115-9
- aff3: (Mauthner neuron structure) AB + CRISPR1-aff3 + CRISPR2-aff3 ZDB-PUB-240530-11
- esco2: (lacks all parts of type radial glial cell) esco2<hi2865Tg/hi2865Tg> (AB/TU) ZDB-PUB-100910-14
- gnl3 (G protein nucleolar 3): (anterior/posterior pattern specification disrupted) gnl3<hi299Tg/hi299Tg> (AB/TU) ZDB-PUB-100910-14; (radial glial cell morphology) gnl3<hi299Tg/hi299Tg> (AB/TU) ZDB-PUB-100910-14
- pitpnc1a (phosphatidylinositol transfer protein cytoplasmic 1a): (increased amount) pitpnc1a<u506/u506> (AB/TL) ZDB-PUB-180809-7
- cep41: (migratory cranial neural crest cell mislocalised) AB + MO1-cep41 ZDB-PUB-190122-11
- meis1b (Meis homeobox 1 b): (decreased amount) AB + MO1-meis1b ZDB-PUB-110701-9; (morphology) WT + MO1-meis1b ZDB-PUB-070726-17
- tulp3: (apoptotic process increased occurrence) AB + MO1-tulp3 + MO4-tp53 ZDB-PUB-201120-123
- hcfc1a: (neuronal stem cell increased amount) hcfc1a<co60/+> ZDB-PUB-200612-1; (neural precursor cell proliferation increased occurrence) hcfc1a<co60/+> ZDB-PUB-200612-1; (cell proliferation in hindbrain increased occurrence) hcfc1a<co60/+> ZDB-PUB-200612-1
- scarb2a: (quality) scarb2a<hi1463Tg> ZDB-PUB-060503-2; (surface feature shape) scarb2a<hi1463Tg/hi1463Tg> ZDB-PUB-040708-1; (quality) scarb2a<hi2715Tg> ZDB-PUB-060503-2; 1 more
- cds2: (sprouting angiogenesis decreased occurrence) y1Tg + MO2-cds2 ZDB-PUB-200307-18; (sprouting angiogenesis decreased occurrence) cds2<y54/y54>; y1Tg ZDB-PUB-200307-18
- hoxb1b (homeobox B1b): (decreased size) hoxb1b<um197/um197> ZDB-PUB-140607-12; (cell disoriented) hoxb1b<b1219/b1219> ZDB-PUB-140321-15; (central canal increased amount) hoxb1b<b1219/b1219> ZDB-PUB-140321-15; 2 more
- znf143b: (increased size) AB/TL + CRISPR1-znf143b + CRISPR2-znf143b + CRISPR3-znf143b ZDB-PUB-200124-1; (malformed) AB/TL + CRISPR1-znf143b + CRISPR2-znf143b + CRISPR3-znf143b ZDB-PUB-200124-1
- sdc4 (syndecan 4): (ventricular zone increased amount) AB + MO3-sdc4 ZDB-PUB-160505-3
- chmp1a: (neuron decreased amount) chmp1a<zf4111/+> ZDB-PUB-231004-64
- snx14: (decreased area) jh1Tg + MO1-snx14 ZDB-PUB-150408-10
- slbp: (surface feature shape) slbp<ty77e/ty77e> ZDB-PUB-970210-17; (apoptotic process increased occurrence) slbp<ty77e/ty77e> ZDB-PUB-190130-16; (quality) slbp<ty77e/ty77e> ZDB-PUB-060503-2
- smad5: (condensed) WT + MO1-smad5 ZDB-PUB-040216-28
- slincr: (increased amount) WT + MO1-slincr ZDB-PUB-170408-7
- nes: (apoptotic) AB + MO1-nes ZDB-PUB-100223-59; (decreased size) AB + MO1-nes ZDB-PUB-100223-59; (disorganized) AB + MO1-nes ZDB-PUB-100223-59
- ppm1f: (decreased size) WT + MO1-ppm1f ZDB-PUB-090622-1
- bysl: (radial glial cell morphology) bysl<hi3351Tg/hi3351Tg> (AB/TU) ZDB-PUB-100910-14; (anterior/posterior pattern specification disrupted) bysl<hi3351Tg/hi3351Tg> (AB/TU) ZDB-PUB-100910-14; (quality) bysl<hi3351Tg> ZDB-PUB-060503-2
- pabpc1a: (quality) pabpc1a<hi3202bTg> ZDB-PUB-060503-2
- cops6: (malformed) AB + MO1-cops6 ZDB-PUB-110426-5
- spg11: (glial cell decreased amount) WT + MO1-spg11 ZDB-PUB-100420-31
- mib1: (epithelium disorganized) mib1<ta52b/ta52b> ZDB-PUB-090828-23; (epithelium disorganized) mib1<tfi91/tfi91> ZDB-PUB-090828-23; (morphology) mib1<m132/m132> (AB) ZDB-PUB-970210-14; 20 more
- mapk3: (axon decreased length) WT + MO5-mapk3 ZDB-PUB-120510-20; (axon disorganized) WT + MO5-mapk3 ZDB-PUB-120510-20
- scg2b: (central artery malformed) scg2b<ihb603/ihb603>; s843Tg (AB) ZDB-PUB-180515-9
- lfng: (interneuron increased amount) WT + MO2-lfng ZDB-PUB-090629-29
- esrrgb: (swollen) WT + MO2-esrrgb ZDB-PUB-140513-127; (decreased length) WT + MO2-esrrgb ZDB-PUB-140513-127; (swollen) WT + MO1-esrrgb ZDB-PUB-140513-127; 1 more
- snap25b: (mislocalised) snap25b<sbu83/+> ZDB-PUB-160909-3; (mislocalised) snap25b<sbu83/sbu83> ZDB-PUB-160909-3; (increased amount) snap25b<sbu83/sbu83> ZDB-PUB-160909-3; 3 more
- exosc8: (morphology) rw0Tg + MO1-exosc8 + MO4-tp53 ZDB-PUB-140706-19; (morphology) rw0Tg + MO2-exosc8 ZDB-PUB-160520-7
- rps15a: (opaque) AB + MO1-rps15a ZDB-PUB-061229-22; (undulate) AB + MO1-rps15a ZDB-PUB-061229-22
- unm_m685: (quality) unm_m685<m685> (AB) ZDB-PUB-060503-2
- nop56: (quality) nop56<hi3101Tg> ZDB-PUB-060503-2
- rbm7: (morphology) rw0Tg + MO1-rbm7 ZDB-PUB-160520-7
- adgra2: (central artery spatial pattern) adgra2<ulb14/ulb14>; s843Tg/s843Tg ZDB-PUB-220602-17; (central artery spatial pattern) s843Tg/s843Tg + MO1-adgra2 ZDB-PUB-220602-17; (central artery spatial pattern) adgra2<s984/s984>; s843Tg/s843Tg ZDB-PUB-220602-17; 18 more
- elavl3: (cell proliferation in hindbrain ventricular zone decreased occurrence) WT + MO1-elavl3 ZDB-PUB-120522-10; (neurogenesis premature) WT + MO1-elavl3 ZDB-PUB-120522-10
- rrp1: (quality) rrp1<hi2705aTg> ZDB-PUB-060503-2; (quality) rrp1<hi2689Tg> ZDB-PUB-060503-2
- esf1 (ESF1 nucleolar pre-rRNA processing protein): (morphology) esf1<ouc5/ouc5> (TU) ZDB-PUB-180804-5; (morphology) esf1<ouc3/ouc3> (TU) ZDB-PUB-180804-5; (morphology) esf1<ouc4/ouc4> (TU) ZDB-PUB-180804-5
- rec: (quality) rec<te356a> ZDB-PUB-060503-2; (dorsal region degenerate) rec<te356a/te356a> ZDB-PUB-970210-19
- smg7: (elongated) TU + MO1-smg7 ZDB-PUB-090511-1
- gbx2: (anterior region truncated) rw0Tg + MO1-gbx2 ZDB-PUB-110317-13; (anterior region truncated) WT + MO1-gbx2 ZDB-PUB-110317-13
- mybbp1a: (quality) mybbp1a<hi1552Tg> ZDB-PUB-060503-2
- unm_p32cqeg: (quality) unm_p32cqeg<p32cqeg> ZDB-PUB-060503-2
- gabra2a: (decreased amount) AB + MO1-gabra2a ZDB-PUB-171113-12; (dorso-lateral region increased amount) AB + MO1-gabra2a ZDB-PUB-171113-12; (increased amount) AB + MO1-gabra2a ZDB-PUB-171113-12; 3 more
- supt16h: (increased size) supt16h<sd45/sd45> ZDB-PUB-201125-6
- kif22: (axon decreased length) WT + MO1-kif22 ZDB-PUB-120510-20; (axon disorganized) WT + MO1-kif22 ZDB-PUB-120510-20
- cul4a: (edematous) TU + MO3-cul4a ZDB-PUB-141003-3; (edematous) TU + MO2-cul4a ZDB-PUB-141003-3
- disc1: (neuron disorganized) WT + MO5-disc1 ZDB-PUB-110901-1; (cellular quality) WT + MO1-disc1 ZDB-PUB-081114-9; (oligodendrocyte decreased amount) WT + MO1-disc1 + MO4-tp53 ZDB-PUB-081114-9; 3 more
- vps16: (apoptotic process increased process quality) vps16<wsu4/wsu4> (AB) ZDB-PUB-240713-22; (myelination disrupted) ue2Tg + CRISPR1-vps16 ZDB-PUB-210504-13; (myelination decreased process quality) vps16<wsu4/wsu4> (AB) ZDB-PUB-240713-22
- fbxo5: (dorsal region disorganized) fbxo5<x1/x1> ZDB-PUB-130514-1
- unm_tc234e: (degenerate) unm_tc234e<tc234e/tc234e> ZDB-PUB-970210-19
- eed: (glioblast decreased distribution) eed<ul4/ul4> (TU) ZDB-PUB-211129-62; (decreased distribution) eed<ul4/ul4> (TU) ZDB-PUB-211129-62; (neuroblast decreased distribution) eed<ul4/ul4> (TU) ZDB-PUB-211129-62; 1 more
- vik: (quality) vik<m331> (AB) ZDB-PUB-060503-2
- lamb1a: (quality) lamb1a<m135> (AB) ZDB-PUB-060503-2; (morphology) lamb1a<tl17b/tl17b> ZDB-PUB-970210-13; (quality) lamb1a<m753> (AB) ZDB-PUB-060503-2; 17 more
- unm_m758: (quality) unm_m758<m758> (AB) ZDB-PUB-060503-2
- lrp5: (dorsal region mislocalised) WT + CRISPR1-lrp5 ZDB-PUB-150630-2; (dorsal region mislocalised) WT + CRISPR2-lrp5 ZDB-PUB-150630-2; (increased distribution) WT + MO3-lrp5 + MO4-lrp5 ZDB-PUB-150630-2; 2 more
- gtpbp4: (quality) gtpbp4<hi2345Tg> ZDB-PUB-060503-2
- unm_m590: (quality) unm_m590<m590> (AB) ZDB-PUB-060503-2
- med12: (has fewer parts of type serotonergic neuron) med12<m807/m807> ZDB-PUB-061108-27; (malformed) med12<y82/y82> ZDB-PUB-110519-15; (decreased size) med12<y82/y82> ZDB-PUB-110519-15; 1 more
- coasy: (decreased distribution) AB + MO1-coasy ZDB-PUB-161129-5; (morphology) AB + MO1-coasy ZDB-PUB-161129-5
- peli1b: (decreased amount) WT + MO1-peli1b ZDB-PUB-190205-11; (decreased size) WT + MO1-peli1b ZDB-PUB-190205-11
- hoxb1a: (neuron mislocalised) rw0Tg + MO1-hoxb1a ZDB-PUB-071118-1
- aldh1a2: (posterior region physical object quality) aldh1a2<i26/i26> ZDB-PUB-011002-4; (shortened) aldh1a2<tpl137/+>; aldh1a2<tpl138/+> ZDB-PUB-181115-11
- pax2a: (distended) pax2a<tu29a/tu29a> ZDB-PUB-031103-15
- eif2b5: (glioblast apoptotic) eif2b5<zc102/zc102> ZDB-PUB-201212-20; (glioblast apoptotic) eif2b5<zc102/zc102>; vu19Tg ZDB-PUB-201212-20; (glioblast apoptotic) eif2b5<zc103/zc103> ZDB-PUB-201212-20; 1 more
- dio3b: (increased amount) WT + MO1-dio3b ZDB-PUB-121205-29
- pola1: (quality) pola1<hi1146Tg> ZDB-PUB-060503-2
- eif2b2: (glioblast apoptotic) eif2b2<sa17223/sa17223>; vu19Tg ZDB-PUB-201212-20; (glioblast apoptotic) eif2b2<sa17223/sa17223> ZDB-PUB-201212-20
- plxna1a: (hypoplastic) sb2Tg + MO2-plxna1a ZDB-PUB-210601-8
- dla: (disorganized) dla<dx2/dx2> ZDB-PUB-040916-2
- rfx4: (dorsal region decreased amount) rfx4<uw8013/uw8013> ZDB-PUB-171216-6
- badb: (morphology) AB + MO4-badb ZDB-PUB-210603-2
- solr: (quality) solr<m461> (AB) ZDB-PUB-060503-2

Further genes annotated to more specific terms (285):
abhd12, ahr2, ambra1a, ambra1b, ankle2, apc, arl13b, asy, atg4da, atl1, atp13a2, atp1a1a.1, atp7a, atxn7, auts2a, awa, birc6-as2, blc, bmp2b, bmp7a, brd, brd2a, brf1b, ca8, cacna1c,
cacng2b, camk2a, capn1a, caska, caskb, casr, ccdc28b, ccdc32, ccdc57, ccdc88c, ccm2, ccnd1, ccnk, cdkl5, cdnf, celsr2, cenpw, cep55l, cert1a, cfdp1, chm, chp1, cldn5a, clpb, cntn2,
crb2a, cwf19l1, cyp19a1a, dab1a, dag1, dagla, dcc, ddb1, ddx27, ddx56, dfd, disp1, dkc1, dolk, dpysl2b, dre-mir-30b, drs, dscaml1, dusp2, dusp6, ecrg4a, ednraa, efnb3b, epb41l5, epha4a,
ercc8, esa, etfa, ezh2, f3b, fbln5, fezf2, fmn2b, fmr1, fntb, foxh1, foxl1, foxl2a, foxl2b, ful, furina, fut8a, fzd3a, gaa, gas6, gau, gba1, gdf3, gemin5, gjd1a,
gjd2a, gjd2b, glc, gldc, gli1, gmnc, gpc4, her2, her8a, hes3, hes4, hmgcrb, hmx4, hrh3, id3, inppl1a, ints1, itgav, kcnab2b, kcnb1, kcnh1a, kcnh1b, kif6, kifbp, kiss1,
klf5a, klf8, kuk, l1camb, lepa, lgi1b, lingo1b, lmx1ba, lnf, macroh2a2, marcksl1b, mbnl2, mdga2a, met, mgo, mia2, mid1ip1b, mir145, mixl1, msi2b, mycbp2, myrf, nbeaa, ncapg2, nde1,
nf1a, nfia, nhsl1b, nifk, nkx2.2a, nog1, nop58, notch1b, npas4l, nphp3, npy, nr0b1, ntrk2b, odad3, olfm2a, opa1, otud4, pald1a, pax6a, pax6b, pcare1, pcdh17, pggt1b, phox2a, pink1,
pitx3, pknox1.1, pole2, polr3b, pomt2, ppm1e, prdm13, prickle1a, prickle1b, prkci, prmt8b, ptpro, rac3b, rack1, rel, rgs4, ric1, robo3, roraa, rp1l1a, rpl13, rpl24, rpl28, rpl38, rpl7,
rplp0, rplp2b, rps12, rps15, rps3, rps5, rps8a, rras, rrm2, rtn4b, sacs, samhd1a, sar1b, scrib, sec61a1a, setdb2, sgsh, sil1, sim2, slc26a2, slc2a1a, slc41a1, smc3, smchd1, snap29,
snord78, snrpd1, sox3, sox32, spry4, srpk3, stub1, tars2, tbc1d23, tcf4, tdgf1, tfap2e, tfpi2, thap11, tjp1b, tnnt2a, tph2, trappc11, ttll3, twn, txnb, uba5, unm_ta53b, unm_tc11a, unm_tc233b,
unm_tc294a, unm_tc31, unm_te322, unm_tg279, unm_tj229g, unm_tm81, unm_tp230, unm_tq235b, unm_ts276f, unm_tt227d, unm_tw212e, unm_ty103a, unm_ty17e, unm_ty85a, unm_zf629, unm_zf634, unm_zf636, van, vars2, vldlr, vps41, vrk1, wdr43, wdr46, wfs1b,
wwtr1, xpo1a, yug, zbtb11, zdhhc17, zgc:100846, znf536, znhit3, zon, zuw
